# leukoencephalopathy with vanishing white matter 5

Organism: Drosophila melanogaster
Source: Alliance of Genome Resources disease annotations
Evidence codes: IEA electronic annotation

A leukoencephalopathy with vanishing white matter that has material basis in homozygous or compound heterozygous mutation in the EIF2B5 gene on chromosome 3q27.

Associated genes (1):
- eIF2Bepsilon (eukaryotic translation initiation factor 2B subunit epsilon): implicated via orthology, IEA based on EIF2B5 (Hsa)

Identifier: DOID:0070367
Synonyms: CLE; Cree leukoencephalopathy; VWM5
Parent terms: is a leukoencephalopathy with vanishing white matter
